microRNA set: regulation of synaptic assembly at neuromuscular junction (GO:0008582)
Species: Mus musculus
Database: miEAA, GO Annotations indirect mature

microRNAs (31):
- mmu-miR-1187
- mmu-miR-136-5p
- mmu-miR-1928
- mmu-miR-221-3p
- mmu-miR-222-3p
- mmu-miR-297a-5p
- mmu-miR-297b-5p
- mmu-miR-297c-5p
- mmu-miR-3082-5p
- mmu-miR-30a-5p
- mmu-miR-30b-5p
- mmu-miR-30c-5p
- mmu-miR-30d-5p
- mmu-miR-30e-5p
- mmu-miR-329-3p
- mmu-miR-34b-5p
- mmu-miR-362-3p
- mmu-miR-384-5p
- mmu-miR-466a-5p
- mmu-miR-466d-5p
- mmu-miR-466e-5p
- mmu-miR-466i-3p
- mmu-miR-466i-5p
- mmu-miR-466k
- mmu-miR-466l-5p
- mmu-miR-466p-5p
- mmu-miR-540-3p
- mmu-miR-543-3p
- mmu-miR-665-3p
- mmu-miR-694
- mmu-miR-759
